Organism: Homo sapiens
Source: Enrichr library lncHUB lncRNA Co-Expression
Set type: genes whose expression correlates most with the named gene across public RNA-seq samples
Resource: https://amp.pharm.mssm.edu/lnchub/

Genes (100):
- ABHD16B (abhydrolase domain containing 16B)
- AGBL5 (AGBL carboxypeptidase 5)
- ALKBH6 (alkB homolog 6, nucleotide demethylase)
- ANKRD16 (ankyrin repeat domain 16)
- ARHGAP39 (Rho GTPase activating protein 39)
- ARIH2OS (ARIH2 opposite strand lncRNA)
- BANF1 (barrier to autointegration nuclear assembly factor 1)
- BICRA (BRD4 interacting chromatin remodeling complex associated protein)
- BORCS8 (BLOC-1 related complex subunit 8)
- C11orf68 (chromosome 11 open reading frame 68)
- C11orf71 (chromosome 11 open reading frame 71)
- C20orf144 (chromosome 20 open reading frame 144)
- C2orf68 (chromosome 2 open reading frame 68)
- C8orf82 (chromosome 8 open reading frame 82)
- CATSPERH (catsper channel auxiliary subunit eta)
- CBY3 (chibby family member 3)
- CLDN3 (claudin 3)
- CNBD2 (cyclic nucleotide binding domain containing 2)
- COX8A (cytochrome c oxidase subunit 8A)
- CTU1 (cytosolic thiouridylase subunit 1)
- DHX34 (DExH-box helicase 34)
- DNAJC30 (DnaJ heat shock protein family (Hsp40) member C30)
- DNAJC4 (DnaJ heat shock protein family (Hsp40) member C4)
- DPF2 (double PHD fingers 2)
- DUSP28 (dual specificity phosphatase 28)
- DXO (decapping exoribonuclease)
- EHMT2 (euchromatic histone lysine methyltransferase 2)
- F8A2 (coagulation factor VIII associated 2)
- FAM89B (family with sequence similarity 89 member B)
- FBRSL1 (fibrosin like 1)
- FIBP (FGF1 intracellular binding protein)
- GLI4 (GLI family zinc finger 4)
- H2AC25 (H2A clustered histone 25)
- HINFP (histone H4 transcription factor)
- HSF1 (heat shock transcription factor 1)
- INO80B (INO80 complex subunit B)
- INPPL1 (inositol polyphosphate phosphatase like 1)
- INTS5 (integrator complex subunit 5)
- LIPT2 (lipoyl(octanoyl) transferase 2)
- LRRC14 (leucine rich repeat containing 14)
- LRRC24 (leucine rich repeat containing 24)
- MAF1 (MAF1 negative regulator of RNA polymerase III)
- MAZ (MYC associated zinc finger protein)
- MEN1 (menin 1)
- MOSPD3 (motile sperm domain containing 3)
- MTA1 (metastasis associated 1)
- MUS81 (MUS81 structure-specific endonuclease subunit)
- NAA80 (N-alpha-acetyltransferase 80, NatH catalytic subunit)
- NDUFS8 (NADH:ubiquinone oxidoreductase core subunit S8)
- OTUB1 (OTU deubiquitinase, ubiquitin aldehyde binding 1)
- OXLD1 (oxidoreductase like domain containing 1)
- PARS2 (prolyl-tRNA synthetase 2, mitochondrial)
- PCNX3 (pecanex 3)
- PPP1R16A (protein phosphatase 1 regulatory subunit 16A)
- PPP1R35 (protein phosphatase 1 regulatory subunit 35)
- PRR7 (proline rich 7, synaptic)
- PYCR3 (pyrroline-5-carboxylate reductase 3)
- RCE1 (Ras converting CAAX endopeptidase 1)
- RELA (RELA proto-oncogene, NF-kB subunit)
- RNASEH2C (ribonuclease H2 subunit C)
- RPS10 (ribosomal protein S10)
- RPS10-NUDT3 (RPS10-NUDT3 readthrough)
- RPUSD1 (RNA pseudouridine synthase domain containing 1)
- SAC3D1 (SAC3 domain containing 1)
- SAMD10 (sterile alpha motif domain containing 10)
- SCYL1 (SCY1 like pseudokinase 1)
- SLC29A2 (solute carrier family 29 member 2)
- SLC33A2 (solute carrier family 33 member 2)
- SOX12 (SRY-box transcription factor 12)
- TAF6L (TATA-box binding protein associated factor 6 like)
- TEX22 (testis expressed 22)
- TIGD5 (tigger transposable element derived 5)
- TMEM179B (transmembrane protein 179B)
- TMEM223 (transmembrane protein 223)
- TMEM238 (transmembrane protein 238)
- TRPT1 (tRNA phosphotransferase 1)
- TSSK6 (testis specific serine kinase 6)
- TTC9C (tetratricopeptide repeat domain 9C)
- UBALD1 (UBA like domain containing 1)
- UCKL1 (uridine-cytidine kinase 1 like 1)
- UFSP1 (UFM1 specific peptidase 1)
- UQCC3 (ubiquinol-cytochrome c reductase complex assembly factor 3)
- USP21 (ubiquitin specific peptidase 21)
- ZBTB45 (zinc finger and BTB domain containing 45)
- ZC3H3 (zinc finger CCCH-type containing 3)
- ZFPL1 (zinc finger protein like 1)
- ZFTRAF1 (zinc finger TRAF-type and ring finger containing 1)
- ZNF414 (zinc finger protein 414)
- ZNF503 (zinc finger protein 503)
- ZNF574 (zinc finger protein 574)
- ZNF579 (zinc finger protein 579)
- ZNF580 (zinc finger protein 580)
- ZNF628 (zinc finger protein 628)
- ZNF771 (zinc finger protein 771)
- ZNF777 (zinc finger protein 777)
- ZNF837 (zinc finger protein 837)
- ZNF865 (zinc finger protein 865)
- ZNHIT2 (zinc finger HIT-type containing 2)
- ZNRD2 (zinc ribbon domain containing 2)
- ZSWIM1 (zinc finger SWIM-type containing 1)

Gene list: ZNRD2-AS1
